# endosome membrane

Organism: Dictyostelium discoideum
Source: Gene Ontology annotations
Aspect: cellular component
Evidence codes: IBA biological aspect of ancestor; IDA direct assay; IEA electronic annotation; ISS sequence or structural similarity

The lipid bilayer surrounding an endosome.

Genes annotated directly (11):
- nxnA (annexin VII): part of, IDA PMID:16762449
- syn7A (syntaxin 7): located in, IDA PMID:12175335; IEA
- wdr91 (WD40 repeat-containing protein): located in, ISS
- syn8A (syntaxin 8): located in, IDA PMID:12175335; IEA
- pip5k3 (1-phosphatidylinositol-3-phosphate 5-kinase): is active in, IBA | located in, ISS; IEA
- dymA (dynamin like protein): colocalizes with, IDA PMID:27170354
- nramp1 (natural resistance-associated macrophage protein): is active in, IBA | located in, IEA
- ap3d1 (adaptor-related protein complex 3, delta 1 subunit): is active in, IBA | located in, IEA
- gol (hypothetical protein): located in, IDA PMID:11229601; IEA
- vti1A (v-SNARE family protein): located in, IDA PMID:12175335; IEA
- vatM (vacuolar ATPase transmembrane subunit): is active in, IDA PMID:12082150 | located in, IEA

Genes annotated directly: located in, IEA (34):
DDB_G0285901, ap3b-2, amtC, vps55, abcG2, ykt6, vacB, apm3, ap3s1, vps29, amtB, vps2A, vatB, vta1, atg6B, vacA, nsfA, ap3b-1, vps60, vps36, vps16, DDB_G0282233, vps24, fcsA, vps20,
vps45, vps35, vps2B, vps46, vps4, amtA, vps22, atg6A, rab5A

Genes annotated directly: is active in, IBA (15):
- vps13F (vacuolar protein sorting-associated protein 13 family protein)
- vps13E (vacuolar protein sorting-associated protein 13 family protein)
- tipC (hypothetical protein)
- vps13B (hypothetical protein)
- DDB_G0289233 (hypothetical protein)
- vps5 (Phox domain-containing protein)
- DDB_G0279649 (Arf GTPase activating protein)
- DDB_G0293284 (hypothetical protein)
- DDB_G0276395 (Arf GTPase activating protein)
- DDB_G0275337 (hypothetical protein)
- vps13D (vacuolar protein sorting-associated protein 13 family protein)
- DDB_G0281891 (RabGAP/TBC domain-containing protein)
- DDB_G0288323 (hypothetical protein)
- vps13A (vacuolar protein sorting-associated protein 13 family protein)
- dnajc13 (hypothetical protein)

Further genes annotated to more specific terms (23):
- cpnA (copine A)
- Dd5P4 (RhoGAP domain-containing protein)
- DDB_G0268424 (hypothetical protein)
- DDB_G0272999 (polycystin-2-like protein)
- DDB_G0277133 (SNF7 family protein)
- DDB_G0280921 (Phox domain-containing protein)
- DDB_G0283271 (DOMON related domain-containing protein)
- DDB_G0285711 (hypothetical protein)
- DDB_G0286707 (colon cancer-associated Mic1-like domain-containing protein)
- litaf (hypothetical protein)
- p80 (endosomal membrane protein)
- rab7A (Rab GTPase)
- rpkA (G-protein-coupled receptor family protein)
- spiA (spore coat protein)
- tmem50 (TMEM50 family protein)
- tsg101 (tumor susceptibility gene 101 protein)
- vamp7A (longin domain-containing protein)
- vamp7B (longin domain-containing protein)
- vps25 (vacuolar protein sorting 25)
- vps28 (vacuolar protein sorting 28 family protein)
- vps32 (SNF7 family protein)
- vps37 (Modifier of rudimentary family protein)
- yipf1 (Yip1 domain-containing protein)

Identifier: GO:0010008
Synonyms: endosomal membrane
Parent terms: is a cytoplasmic vesicle membrane; is a bounding membrane of organelle; part of endosome
Child terms with annotated genes: ESCRT I complex (3); ESCRT II complex (3); ESCRT III complex (8); cytoplasmic side of endosome membrane (1); early endosome membrane (8); late endosome membrane (16); Vps55/Vps68 complex (2); endolysosome membrane (3); recycling endosome membrane (2)
